response to caffeine (GO:0031000)
Rattus norvegicus, miEAA, GO Annotations indirect mature

microRNAs (14):
- rno-miR-1-3p
- rno-miR-139-5p
- rno-miR-15b-5p
- rno-miR-16-5p
- rno-miR-181a-5p
- rno-miR-206-3p
- rno-miR-27a-5p
- rno-miR-29a-3p
- rno-miR-29b-3p
- rno-miR-30a-5p
- rno-miR-30b-5p
- rno-miR-30c-5p
- rno-miR-320-3p
- rno-miR-34a-5p
